# replication-born double-strand break repair via sister chromatid exchange (GO:1990414)

Organism: Homo sapiens
Source: miEAA, GO Annotations indirect mature

microRNAs (52):
hsa-let-7a-5p, hsa-let-7b-5p, hsa-let-7c-3p, hsa-miR-103a-3p, hsa-miR-107, hsa-miR-122-5p, hsa-miR-136-5p, hsa-miR-142-3p, hsa-miR-143-5p, hsa-miR-17-5p, hsa-miR-183-5p, hsa-miR-186-5p, hsa-miR-18a-3p, hsa-miR-191-5p, hsa-miR-192-5p, hsa-miR-193b-3p, hsa-miR-21-5p, hsa-miR-210-3p, hsa-miR-215-5p, hsa-miR-30b-5p, hsa-miR-3148, hsa-miR-32-5p, hsa-miR-34a-5p, hsa-miR-369-3p, hsa-miR-383-3p,
hsa-miR-383-5p, hsa-miR-3936, hsa-miR-3944-5p, hsa-miR-421, hsa-miR-4428, hsa-miR-4433a-3p, hsa-miR-4433b-3p, hsa-miR-4666b, hsa-miR-4683, hsa-miR-4738-5p, hsa-miR-4760-3p, hsa-miR-5700, hsa-miR-574-5p, hsa-miR-604, hsa-miR-6124, hsa-miR-647, hsa-miR-648, hsa-miR-664a-3p, hsa-miR-665, hsa-miR-6715a-3p, hsa-miR-6762-3p, hsa-miR-6842-3p, hsa-miR-6867-5p, hsa-miR-6888-5p, hsa-miR-875-3p,
hsa-miR-92a-3p, hsa-miR-92b-3p
